Lung NCI-H460 BTO:0002207 P003814
Homo sapiens, Enrichr library ProteomicsDB 2020

Set type: proteins with high abundance in a cell line or tissue by mass spectrometry
Resource: https://www.proteomicsdb.org/

Genes (373):
AAAS, ABCB10, ABCC1, ACAD10, ACADVL, ACP6, ACSL3, ACSL4, ADAT1, ADPGK, AGPS, AGR2, AHDC1, AIFM1, AKR1B1, AKR1B10, AKR1C2, AKR1C3, ALAS1, ALDH18A1, ALDH1L1, ALDH3A1, ALDH3A2, ALDH3B1, ALDH9A1,
ANP32A, ANP32B, ANP32E, ANTXR1, APEX1, ARFRP1, ARHGAP39, ARL2BP, ASB9, ASPH, ATP2A2, ATP2B3, ATP5F1A, ATP5F1B, ATP6AP1, ATP6AP2, BARD1, BCAP31, BCOR, BSG, CA12, CABP7, CACYBP, CANX, CASZ1,
CBFA2T2, CCPG1, CD99, CDH13, CENPS, CERS2, CES1, CGREF1, CHCHD1, CHP1, CHPF, CHST14, CISD3, CKAP4, CLDN4, CLPX, CNEP1R1, CNTN1, COL5A2, COMTD1, COX5A, COX5B, CPS1, CPSF6, CREG1,
CS, CSPP1, CTBP2, CTSL, CTSZ, CYCS, DARS2, DCUN1D4, DDX59, DECR2, DHX34, DLD, DNAJC12, DNAJC15, DNAJC19, DPM1, DTWD1, ECE1, ECHS1, ECI1, EDEM3, EIF2S3, EMC1, EMC6, EMC9,
ENDOG, EPB41L3, EPC1, EPDR1, EPHX1, ERO1A, ERP29, ETFA, ETFB, EVI5, FAAP100, FAF2, FAM177A1, FAM3C, FASTKD5, FBXO11, FCER1G, FDX1, FH, FIRRM, FKBP7, FKBP9, FUBP1, FXN, G6PD,
GALNT2, GALNT5, GAPDH, GCLC, GCLM, GDA, GFM2, GLA, GLCE, GLIPR1, GLRX2, GLRX5, GNB1, GNPAT, GOLM1, GPD2, GSR, GSTM1, GSTM3, GSTM4, GTF2IRD1, HARS2, HAX1, HEATR3, HEXIM1,
HIGD1A, HMGB3, HMOX1, HRAS, HSD17B10, HSD17B4, HSP90AA1, HSPA9, HSPB6, HSPD1, HSPE1, HTATIP2, HVCN1, IARS2, IFRD1, IGF2R, ISCA1, ITGB8, ITPRIP, KDELR2, KDM6A, KHSRP, KIFC3, KRTCAP2, KYNU,
LARP6, LATS1, LETM1, LIN7A, LMAN1, LMTK2, LONP2, LPCAT4, LRPPRC, LRRC59, LSM3, LUC7L3, LYRM2, LYRM7, LYST, MAGEA1, MAN2A1, MANBAL, MANSC1, MARS2, MCAM, ME1, MED11, MEST, METTL1,
MFF, MGAT4B, MGST1, MIPEP, MMGT1, MOGS, MPDU1, MTG1, MTHFD2, MYOF, NAMPT, NAXE, NCAM1, NCS1, NCSTN, NDEL1, NDUFS1, NDUFS3, NDUFS6, NFU1, NKIRAS1, NLN, NOL3, NOMO2, NQO1,
NRCAM, NSUN5, NT5DC3, NUDT21, P3H2, P3H3, P3H4, P4HA1, PAM16, PAPSS2, PCYOX1, PDE12, PDIA3, PDIA6, PDSS1, PEX13, PGD, PGRMC1, PGRMC2, PHF12, PHF21A, PLA2G4A, PLXNA2, PMPCB, PNPT1,
POGK, POLDIP2, POLE2, POLI, POP5, POR, PPIF, PPM1G, PPOX, PPP1CB, PRDX3, PRDX4, PRDX6, PROCR, PRR14L, PSENEN, PSMC3IP, PSME3, PTBP1, PTGES, PTGR1, PUS7, PVR, PYCR2, RAB10,
RAB20, RAB29, RAB39A, RAB3B, RAB3D, RAB5C, REST, RGL2, RHOB, RHOT1, RNF5, RNPEP, RPN1, RPN2, RPP25, RPUSD2, RTN4, RUVBL2, SCARB1, SCCPDH, SCO1, SELENOI, SENP6, SFXN1, SHMT2,
SIGMAR1, SIK2, SLC1A5, SLC25A13, SLC25A3, SLC25A6, SLC35F3, SLC39A1, SLC44A1, SLC6A6, SNCG, SNRPE, SNX14, SPRYD7, SREBF2, SRPRB, SRXN1, SSBP1, STARD13, STX8, SUCLG1, SUPT4H1, SUPV3L1, SYNJ2BP, TACO1,
TALDO1, TATDN3, TBCE, TBX3, TFRC, THEM4, TIMELESS, TIMM22, TIMM50, TIMM8A, TKT, TM4SF1, TMCO1, TMED9, TMEM123, TMEM214, TMEM38B, TMPO, TMTC3, TNFAIP2, TNFRSF10A, TNRC18, TNRC6C, TPCN1, TRAP1,
TRERF1, TRMU, TSPAN13, TSPAN8, TTC21B, TXN, TXNDC15, TXNRD1, TYSND1, UCHL1, UCK2, UGDH, UQCRC1, USP40, UTS2, VDAC1, VDAC2, VMA21, XRCC5, XRCC6, ZBED1, ZBTB2, ZBTB25
